Organism: Gallus gallus
Source: Gene Ontology annotations
Aspect: cellular component
Evidence codes: IBA biological aspect of ancestor; IEA electronic annotation

Genes annotated directly (2):
- DBN1 (drebrin 1): is active in, IBA
- SEZ6 (seizure related 6 homolog): is active in, IBA | located in, IEA

Genes annotated directly: located in, IEA (7):
APP, GIPC1, INPP5J, MAP2, PRKAR2B, PSEN1, ZNF804A

GO term: dendritic shaft
Cylindric portion of the dendrite, directly stemming from the perikaryon, and carrying the dendritic spines.
Identifier: GO:0043198
Parent terms: is a cellular anatomical structure; part of dendrite
